Lung_Hsu07_45genes
Homo sapiens, GeneSigDB

Supplementary Table 1. Cisplatin Gene List

Tissue: Lung
Study organism: Human
Platform: affy_U133A
Source paper: PMID 17906199, SuppTable11

Genes (39):
ADAM22 BAK1 BFSP1 CD24P4 CD3D CSTPP1 DLG3 ERCC1 ERCC4 FANCM FBXO40 FGFR2 FOSB GRIA1 GUK1 KLRK1 LUC7L MDC1 MID1 NCOR2 NLRP3 PAICS PCSK7 PDK1 PDLIM4
PHF2 PKD1 PLEKHO2 PPP1R2 PRDX4 PSMD1 RABGAP1L SKP1 SLC37A1 SNX3 TUT1 VPS13D YIPF1 YTHDF3
